orotic aciduria 1 pathway
Homo sapiens, Rat Genome Database Pathway Ontology annotations

The most common form of the orotic acid inborn error metabolic disease pathway is due to deficiency in the uridine monophosphate (UMP) synthase enzyme.

Identifier: PW:0001605
Synonyms: orotic aciduria 1 disease pathway
Parent terms: is a orotic aciduria pathway
Evidence codes: EXP inferred from experiment

Genes annotated directly: EXP from SMPDB (24):
RRM2 NT5C2 RRM2B CMPK2 DCTD CANT1 TYMS UPP2 GDA UMPS DUT UPB1 DHODH CAD TK1 AK3 DPYD NME6 CDA DPYS ITPA CTPS1 TYMP UCKL1
